# miR-335-5p (seed CAAGAGC)

Organism: Homo sapiens
Source: TargetScanHuman 8.0
Method: default predictions from seed matches in 3' UTRs; a lower score predicts stronger repression

Members: hsa-miR-335-5p UCAAGAGCAAUAACGAAAAAUGU

Cumulative weighted context++ score -0.4 or lower (11):
CPZ HAND1 ZMPSTE24 CCR3 FKBP1B ARGLU1 HOXD8 CASP7 POU5F1 CNOT7 TRIM5

Score from -0.4 to -0.2 (62):
SEPHS1, APTX, NCKAP5, UBE2G1, ZNF654, SMARCA2, RGS7BP, WWC1, NXPH2, ZNF621, KLHDC10, NEMP1, SPTSSA, RP11-204N11.1, RPRM, MAPK10, SUCNR1, PAQR8, CCNF, VAPA, PSD3, ACRV1, NAA25, PYGO2, ARPC5L,
FBXO28, ERI2, CLOCK, IRF1, GLYR1, GDE1, ISL1, SREK1IP1, PRKAA2, RAB11B, KLHL15, FANCA, KCNJ6, HNRNPR, GJA5, DCAF10, SORCS1, PRPF38B, KAT7, SNIP1, CRIM1, HELLS, PPP6C, NRXN1, NETO2,
FITM2, AHSG, SLC25A44, MED6, KDSR, CALU, KDM4C, MAX, DAAM1, RASA1, RNF141, POU2F3

Score weaker than -0.2, or not scored (216):
ACVR1C, ADCY3, AHSA2P, ALDOA, ALPK3, AP3B1, ARHGAP18, ARHGAP32, ARHGEF2, ARHGEF37, ATP1B1, BAG2, BCL2L2, BNC2, BPIFB2, BSN, BTLA, C4orf46, CAMKK2, CDH11, CDK13, CEP350, CERS5, CHFR, CISD2,
CNIH4, CNNM2, CORO2B, CRKL, CRNKL1, CRTAP, CRYBG1, CTDSPL2, DCLRE1B, DCUN1D3, DCX, DDI2, DOK6, DYNLT5, EBF4, EEF1B2, EEF2K, EFNB1, EIF2B3, EIF3J, EIF4EBP2, EIF5A2, ELFN2, ENPEP, EPOR,
ERBB4, ESR1, ESS2, EVI5, EYA3, F13A1, FAM107B, FAM131B, FAM168A, FAM78A, FAT3, FBLIM1, FMN1, FMR1, FZD3, GABRB1, GALNT1, GAN, GOSR1, GPR156, GPR37L1, GPR75, GSPT1, GSTO2, GUCY1A2,
HCFC2, HIC2, HIF1AN, HOXB6, HOXD12, HPCAL4, IL17RD, ILF2, ITGB3BP, ITPKB, KAZALD1, KCNK5, KDELR1, KDM2B, KLF12, KLF7, KLHL28, KMT5A, KPNA6, LARP4B, LCOR, LSAMP, MAOB, MAP3K2, MAPKAPK2,
MAT2B, MED21, MED9, MEF2D, METTL24, METTL8, MFAP3, MKRN2, MLLT3, MLX, MON2, MOSPD1, MPLKIP, MRFAP1, MTCL3, MTMR4, MUC19, MYO1D, NAA40, NAA50, NAALADL1, NABP1, NCAPD3, NCBP3, NFYB,
NIPA2, NPAS4, NPFFR1, NR4A3, NUCKS1, OGFOD1, ONECUT2, OPN1MW, OPN1MW2, OSBPL3, OTUD7B, PCNX1, PDCD7, PGF, PGM3, PGR, PIAS4, PLEKHA8, PLEKHO1, PLPP3, POLR3H, PPP1R3A, PRDM10, PRKACA, PRKD1,
PSMB2, PSMB5, PTPMT1, PTPRB, RAB3C, RAD9B, RBFOX2, RBM12, RCC2, RETREG3, RLIM, ROCK1, RPE, RPS9, RRAGD, RSRC2, RYBP, SCRT1, SECISBP2L, SELENOK, SEPTIN7, SETD9, SGMS2, SH3BP5, SIK2,
SLC37A2, SLC45A3, SLC8A1, SMG1, SP1, SPATA2, SRCAP, SRSF10, STARD7, STIM2, STN1, STRN3, SUN2, TACO1, TFDP2, TLCD5, TMEM59, TP53INP2, TPR, TRIM13, TRIM67, TSPAN14, TSPAN6, UBE3B, VAV2,
WAPL, WDR13, WT1, ZBTB10, ZBTB40, ZBTB8B, ZDHHC2, ZDHHC8, ZEB2, ZKSCAN8, ZNF317, ZNF500, ZNF532, ZNF592, ZNF641, ZRANB1
